Organism: Macaca mulatta
Source: Gene Ontology annotations
Aspect: biological process
Evidence codes: IBA biological aspect of ancestor; IEA electronic annotation

Genes annotated directly (7):
- CEP57L1 (centrosomal protein 57 like 1): involved in, IBA
- TEX14 (testis expressed 14, intercellular bridge forming factor): involved in, IBA; IEA
- CEP57 (centrosomal protein 57): involved in, IBA
- ABRAXAS1 (abraxas 1, BRCA1 A complex subunit): involved in, IBA
- KNL1 (kinetochore scaffold 1): involved in, IBA; IEA
- ZNF207 (zinc finger protein 207): involved in, IEA; IBA
- ABRAXAS2 (abraxas 2, BRISC complex subunit): involved in, IBA; IEA

Genes annotated directly: involved in, IEA (9):
- BUB3 (BUB3 mitotic checkpoint protein)
- CENPE (centromere protein E)
- EML4 (EMAP like 4)
- NDC80 (NDC80 kinetochore complex component)
- NUF2 (NUF2 component of NDC80 kinetochore complex)
- RAB24 (RAB24, member RAS oncogene family)
- SGO1 (shugoshin 1)
- SPC24 (SPC24 component of NDC80 kinetochore complex)
- SPC25 (SPC25 component of NDC80 kinetochore complex)

Further genes annotated to more specific terms (13):
- CDT1 (chromatin licensing and DNA replication factor 1)
- CHAMP1 (chromosome alignment maintaining phosphoprotein 1)
- SKA1
- RB1 (RB transcriptional corepressor 1)
- CENPC (centromere protein C)
- SKA2
- MAPRE1 (microtubule associated protein RP/EB family member 1)
- KIF2C (kinesin family member 2C)
- BOD1 (biorientation of chromosomes in cell division 1)
- MIS12 (MIS12 kinetochore complex component)
- SKA3
- AURKB (aurora kinase B)
- MAD1L1 (mitotic arrest deficient 1 like 1)

GO term: attachment of spindle microtubules to kinetochore
The process in which spindle microtubules become physically associated with the proteins making up the kinetochore complex.
Identifier: GO:0008608
Synonyms: attachment of spindle microtubules to chromosome; kinetochore-microtubule attachment; microtubule anchoring at kinetochore; spindle chromosome attachment; spindle kinetochore attachment
Parent terms: is a cell cycle process; part of metaphase chromosome alignment
Child terms with annotated genes: sister chromatid biorientation (4); attachment of mitotic spindle microtubules to kinetochore (15); attachment of meiotic spindle microtubules to kinetochore (1)
